autosomal dominant intellectual developmental disorder 56
Rattus norvegicus, Alliance of Genome Resources disease annotations

An autosomal dominant intellectual developmental disorder that is characterized by global developmental delay, intellectual disability and in most cases hypotonia, delayed walking, poor fine motor skills, and poor or absent speech that has material basis in heterozygous mutation in the CLTC gene on chromosome 17q23.

Identifier: DOID:0080226
Synonyms: autosomal dominant mental retardation 56; CLTC-RELATED CONDITION; INTELLECTUAL DISABILITY, AUTOSOMAL DOMINANT 56; MRD56
Parent terms: is a autosomal dominant intellectual developmental disorder
Evidence codes: IEA electronic annotation

Associated genes (1):
- Cltc (clathrin heavy chain): implicated via orthology, IEA based on CLTC (Hsa)
